dorsal peduncular cortex, intermediate part
Mus musculus (genes given as human orthologs), Harmonizome dataset Allen Brain Atlas Adult Mouse Brain Tissue Gene Expression Profiles

Set type: tissue
Association: gene-tissue associations by differential expression of gene across tissues
Measurement: gene expression by in situ hybridization

High expression (607):
C8orf58 ALDH1B1 SLA CXCL12 NASP BUB1B ZNF839 STYXL2 SLC15A4 SSBP3 SIX5 EZH2 NCOA3 ANKRD45 SLC49A4 RAI14 ARHGEF39 THBS4 SDK2 CCN2 PCNA TMEM131L GRIK3 TEDC1 TBX2
LDHC KPNA2 ST6GAL2 USF1 ATRIP GPM6A NCAPG2 UBE2K WNT16 STARD5 KCNJ6 GPRC5A CCND2 HES1 NFIB CALHM4 ASF1A SNCA PIANP MESP1 CENPE ZFR KCTD20 DLC1 PTGER3
IMP4 RNASEL PFKP VPS53 SOX5 YPEL1 AQP8 GATA1 SLC30A10 SEC24D WDCP MCM2 COX19 CLEC4A GNPDA2 ARHGAP25 KRT15 BBS1 SEPTIN2 NUDT16 PPID STMN1 TRIM40 GNG12 ST3GAL1
PCSK5 LOC100506944 NTAQ1 BAK1 ENTPD8 TP53INP1 GREM2 GJB4 FANCD2 MMP7 TARBP2 CDH13 GAL3ST2 GPBP1L1 B3GALT2 SEMA4B PHF13 ARX THRA NAB1 ARID3B ADGRF1 KIAA1217 ACBD4 SERPINA12
SLC35F1 PFDN4 DCUN1D3 SLC26A3 TCP1 IGSF21 TCF3 NDUFC2 GRK3 AKR1C3 EIF4A1 AMBP SH2D6 C1QTNF3 SLC25A29 CHIT1 PRC1 LTO1 LMNB1 SLCO1A2 BCORL1 DENND1A PGAM5 TTC38 STXBP2
CTC1 PCDHA12 TPX2 DAPP1 CFP MORN4 VAMP2 SLC25A34 PTGS1 CLHC1 ISG20L2 PDGFC CEP68 WASF3 CCN3 ZBED5 AIPL1 TOP2A CFD ADAM10 PRRT3 SCP2D1 TLE4 HAO2 C18ORF21
USP37 H2AC4 MBTPS2 IL31RA GPR65 SLC25A13 LYZL4 RNF186 TRIM21 MED11 MEFV HOXD4 GAREM1 DRAXIN FIGLA SRARP IFIT1 CDK13 SLC35F4 AAMP BMP3 TYSND1 FLNA SEPTIN12 HIVEP1
ELP5 RIMS4 TMEM69 MYO3A TBR1 RRM2 EPN2 CCDC185 VHL NAGS CDC27 PHF24 NMRK2 LOC646862 UAP1 PKP4 MORC4 MBIP USP35 HS3ST2 PRNP IL4I1 OC90 EID1 CDH2
DCAF13 KCNMB4 NIPAL3 DYNLL1 ARPC1A MGA GTF2H3 ERN1 BEX1 TRMT61A SP8 TNFRSF19 CDKL3 MDGA2 STOX1 TBC1D14 CDC25C ABCB10 PIWIL2 PI4KA ZMYND19 SURF4 WDR12 NEDD9 COL12A1
RPP40 GKN1 PTP4A1 ME3 LRP4 TEX22 MCM6 PTPN1 FUT9 PSME4 MED10 COX15 RNF183 TJAP1 MTMR6 ETS2 SYT5 POLD1 CTSG FAM91A1 RAB23 PRG3 SGTB LIPT1 SMYD3
KCNG2 RPS19BP1 BMP2 CLEC5A CCNA2 PDE1A LRCH4 LACTB GTF3C1 TMEM63C LARGE2 MAGEB18 LINS1 MAF1 CST6 LMOD3 CSN3 TMEM40 PPT1 TNFRSF13C CPSF1 CERCAM PDAP1 CHMP6 MATCAP1
ARMC8 MTX2 NAT10 ZBTB33 HSPA1L PLEKHA2 PPIL1 FBXW4 PIK3IP1 TOMM40 CCL5 POU3F4 SEPHS1 MAP3K10 PSMD2 GLRA2 PRSS35 ERI1 FMO2 NCKAP1 FAR1 CNTN1 RCVRN UNC93A MCTP1
NDST3 WDR19 RBM12B RAB26 SYT7 PKN1 SOX4 DOC2A GPR15 TMEM175 FBXL2 TFPI2 FBXO48 FAM3C CCNJ PPP1R14B SLC9B1 DSCAML1 CSE1L IFT140 CTDSP2 RASAL1 L3MBTL1 TACC3 SMC4
MAN2B1 ST3GAL5 KLHL10 SLC39A2 NAPB RACK1 COL6A1 RPL7L1 FBXL18 E2F5 NDUFB9 DCX HNRNPAB GRK6 NDFIP1 MMP21 TBC1D8 LDLRAD3 PDIA2 GPR176 AFG2A ADNP DENND4A PSMA8 CIMAP1C
GBP3 FGF14 FOXM1 DLX2 ADAMTS18 TMTC2 GUF1 OR1B1 STX7 COG3 OGFRL1 SERAC1 ROCK2 UCHL3 SSTR4 IVNS1ABP ZNF729 MADD PEX26 MKRN2OS GADD45G PNMA2 NLRP3 ADD1 ZDHHC17
MMP16 NCOA5 AP2S1 SYNGR1 PAMR1 RAD50 KLHL21 TOP2B KIF20A ACTG1 CEMIP2 KREMEN1 RAB39B ASPM CTTNBP2NL SGIP1 FBXO47 IL5RA CDH11 CNTROB USP34 ROGDI HPCAL4 CEP192 SULF2
PXK TMEM240 LGALS12 SLC22A25 TMED1 TP53 WDR37 RNPEP ZNF800 SH3RF1 OR1Q1 GTPBP4 LRP2 SIRPB1 BECN1 CNRIP1 SLC30A5 KCNG1 GATC THSD7B EPHB6 DLG2 TMEM74 CRYM IL5
DEDD ARPC3 ADCK5 NEUROG2 ABCC6 CRISP2 ELL3 CACNA1D CPE IL11RA ZWILCH RASGEF1A TAF9 RPL5 WNT7B NUDT22 NFYA CDIPT VOPP1 DLGAP5 PIK3C2A RTN3 GNB3 ZKSCAN1 STK10
JPT1 LANCL2 FXYD5 DNTT PTK7 AFDN SCRT2 CEP89 PLPPR5 ZMYND11 USF2 INTS15 PNRC1 ZFR2 METTL2A CXADR KCNIP3 BTBD7 CCNYL1 KAT6A RGS11 PLEK MARS2 SUB1 MYEF2
CA11 RWDD2A TBC1D12 GALNT18 PEMT TMEM245 IGF1R XPC GINS1 DCUN1D5 SF3B2 A3GALT2 UBN1 IPO5 PHKA2 MAP1B KHDRBS3 ADAM12 OR1L6 SF3B1 RHBDL3 PODNL1 GRIP1 TOX FGF17
AP3M2 CYRIA EPOR CXCR4 TMEM126A GCC1 ATXN10 H2AC25 TMEM150A PRICKLE1 CPLX3 PCDHA13 GUCY1B1 TBC1D24 TULP3 BRF2 TUB EVI5 EGFR TAFA2 PCDHA11 POLR2F MMS22L NSG2 ATP6AP2
CHAC1 TSGA10 GPC2 STRA13 MED13L DRG1 COX7A1 SLC1A2 NT5DC1 MLLT11 CKAP2 HNRNPU NPY LONP1 SMURF2 TOLLIP ADAMTS13 SIGIRR HEATR1 WDHD1 MTMR3 TIPE1 HOOK1 SBF2 GRM3
SERTAD2 KDM3A BTAF1 DIP2B CAMK1 L3HYPDH LSP1 NTPCR SOX11 DPP4 ZNF14 MYL6 C17orf58 CNOT6 ROCK1 FAM117B NFE2L3 MMP17 SLC41A1 PPME1 ARHGEF7 MAS1 CDCA3 PCNX2 SLC4A10
OR10W1 C11orf91 OCEL1 UBQLN3 TAS2R13 SH2D5 BMERB1 FBXL14 SPEM2 FUBP3 WDR25 TNPO3 PTPRN2 ATP1B4 TOB1 MAP3K2 PTPRU IST1 WDR47 CHRNA5 H2BW2 MRGPRD SMARCA1 SEPTIN7 UBALD2
ACOT1 CFDP1 CRYBG3 SAPCD2 SLC6A7 CSNK1G1 PPP1R1B

Low expression (548):
MTBP SMC1B SLCO4A1 CSRP3 ANGPT2 RNASE6 GOLT1A ACKR4 MAP7D3 ERBB2 ZNF175 SCFD2 CD36 KANK2 YARS1 GNAT3 SLC35G1 BRAT1 IFNG DCPH1 CYP39A1 ACADVL AIFM1 TAT SDR42E1
GBP4 OVCH2 KRT34 EPHX3 PKLR ARTN ACAP1 HDAC10 NUDT12 NUDT5 TM4SF4 LYRM1 PFDN2 DIABLO BIRC7 SAMD15 UBQLNL SLC27A2 HGSNAT SPG7 ADGRG3 DDX60 ZNF608 SEPTIN6 IKBKB
DCUN1D1 VAMP8 NDRG3 MRPS2 SLC52A2 MCAT LIM2 PSMB3 TIMM17B TMIGD1 FGF1 DTNBP1 MLXIPL SLC3A1 RSRC1 TTC34 PTRHD1 CSAD NUPR2 MID1IP1 CFAP57 MPL NRG3 POLE3 AFP
SELENOO CCNO IZUMO3 SEC16A TPD52L2 PRDM9 JUND BPHL LRRC56 MEAF6 MTA3 NOTCH4 FSTL3 RASSF8 GZMK CYTL1 PPP1R14D CLRN1 FCER1A SH2B2 DGCR2 SEC11C PARP16 HELB STOML2
ACER2 LSMEM1 DUS1L PNPLA3 CCKAR DACH1 SGO1 STOML3 SOX21 OR52J3 ABHD11 CAVIN2 TMT1B CITED1 CD70 ACE TMEM258 TRAPPC3 GPATCH2 TMX4 CASTOR2 SLC34A2 PGAP6 PTGIS SACK1H
AGMAT RHBDF2 TPD52L3 GAL3ST4 FAT1 SCEL RPP14 PPAT CTSW SLC16A6 RABEP2 FMN1 DAZ2 CD8B SNRK CCDC68 MEDAG PRR32 DOK7 CCDC127 APOA4 FRRS1 CDH1 PALM2AKAP2 CADPS
TTLL7 FSD2 NID2 TCEAL9 ANKRD29 E2F2 FOXH1 CCDC63 NLRP5 GADD45A SDSL ZNF358 UBA3 VARS2 AOAH PNPLA7 HIPK4 IGFALS TARM1 TRAM1L1 SYVN1 MRGPRF G6PC2 SPRY1 GPR157
PLSCR3 GCGR C6orf163 SAMM50 FBXO44 PGCKA1 GTF2A1L GPLD1 MEOX1 PPARG CFAP206 VAMP1 APBB1 SPEF2 WDR55 HHIPL2 ATP6V1B2 UGT2A2 HSPB6 STC1 ATP13A4 GADD45GIP1 ACSS3 ASAH1 CLDND2
ARRDC1 GDAP1L1 PIGT PABPC4L DPY19L2 KIF16B FNDC3A BTBD2 PLEK2 RPS6KA6 AJUBA IRX1 HAS3 FAM76B ITPKB ICE2 YIPF6 ADAMTS14 CFAP276 FZD9 SCN11A OTUD7B ETFA RAB17 HES7
ITK DLX5 CAVIN1 TIMM8A INTS9 HES6 ASPH CAB39 TSPAN9 ZCCHC7 FNDC10 CNBD2 CYSLTR1 MPZ APAF1 EMB IL6ST LRRC8B NAGPA NAXE CLDN10 SINHCAF COX4I1 NAA15 OPTN
TRIM29 ZFP37 NOX3 DNAJC27 DDRGK1 ABCB4 MRPL47 DDO AP5Z1 RHCG GCK ALS2 TMEM145 SLC22A8 ERCC3 PRLR POLL GAS2 TMEM38A COMMD5 EDN3 UPP1 EDA2R MARCHF2 LCAT
OTOG PGD HNF1B MROH1 TNNI2 LOC101928761 C1orf116 ODF2 LASP1 SIGMAR1 GIMAP6 HOXA3 TMC7 LIPM SLC7A10 TBC1D25 KCNE2 CUBN ADPGK COL1A2 MYORG AARS1 IL1R1 TSSK3 PLCE1
ATG2A YWHAZ DEPTOR SCN9A CLTA LEPR DMC1 SOAT2 HSPB1 KICS2 HOXD3 HAPLN4 SIRT5 PHKB PPCS TSFM TRMO LAT PTRH1 EMILIN2 MTHFS TRAF2 CPLANE1 OPA3 AIRE
PTGIR NFKBIE PTPRCAP ABCC1 CYREN UBAC1 FBXO21 RPL27 AREG SPTA1 DNAJC1 ARMC3 CCDC13 CBR1 HEPACAM2 CARD9 TMEM160 RAF1 MORN2 ZNF780A M6PR EML4 HS6ST1 MME CSRNP1
PAM16 PLA2G5 EGFL8 FBLN1 ROMO1 TMEM154 SPA17 ZCWPW2 OPLAH DUSP28 VPS26C RNF115 CD40 MPP4 DCDC2 LRRCC1 RNASE2 AMPD2 SCX VPS18 SPMIP8 C2orf68 STARD10 PGM3 LAMA3
CBLN1 RAB4B CCDC92 CROT SDF4 LIAS CABLES1 RASIP1 UVRAG UBE2F HOXA5 GPR151 RAB9B TMEM184C FRG1 ZNF566 LAX1 GJD4 EFEMP1 CNOT4 HMG20B NUP42 TTC24 FADD GCNT3
TAF13 PSKH1 PSMD4 CHCHD5 TOM1L2 JSRP1 PFN3 SNRNP25 LZIC PRMT7 SNX9 CDYL TCERG1 GRXCR1 PRELID2 CDH20 CMTM3 RBM15B TVP23A NDUFB3 ZSCAN5B OR2B11 TRIM25 RNF185 CCT3
ZNHIT6 SLCO5A1 HPS6 MRPS18B TRIM28 PTAFR EFCAB9 PLCB2 INPP1 GRAP2 SLC9D1 GCA LTBP3 UEVLD MAST1 RORA C5orf52 ZSWIM8 RNF170 TKTL2 THUMPD2 CLEC6A GINS4 CEP162 TXNDC8
IMPG1 REEP4 CCDC22 APLP2 SPAG1 MLEC PRR15 SLC4A2 ARHGAP30 HTRA2 PCTP LRMDA PCDHB16 ZDHHC12 SBSN ATL3 DCPS FLII ANGPT1 ASAH2 PIGZ SLC51B MGP RBM38 FBXL21P
IP6K3 HCN2 CASP7 MEPE ADM MCF2 FBXO2 NEMP1 IL12RB2 EPHX1 LAMA1 COX18 GRHPR AMACR BMP6 TSGA10IP GJD2 SCGN LEMD2 APLNR MEIOB SPARCL1 ABAT MYBPC2 ZNF606
ABRAXAS2 LTB4R SLC41A3 SLC23A2 TIGD5 MAP3K13 GREB1 UGT1A3 FOXN2 CLCN6 HEATR5A ZFHX4 ASGR1 EPHB2 TBC1D32 DRAP1 IGFBP2 COLGALT2 SLC39A14 ATMIN HECTD2 NFKBIB GSTM4 DCAF17 CREB3L3
FOXD2 PSMF1 ACSBG1 ARHGAP24 LRRC75B ATP4A BTBD9 CRYBB1 IL2RA CMAS NUMA1 CYCS TMEM97 SNX31 TCAF2 GPC6 VTI1A CANT1 NCR1 LPIN1 CNTLN GPN1 IL33
